GO term: uracil binding
Species: Escherichia coli K-12
Database: Gene Ontology annotations
Description: Binding to uracil.
Identifier: GO:0002058
Parent terms: is a pyrimidine nucleobase binding
Aspect: molecular function
Evidence codes: IDA direct assay

Complexes and other annotated entities (1):
- NAD-dependent dihydropyrimidine dehydrogenase complex: enables, IDA PMID:21169495
